Organism: Homo sapiens
Source: DGIdb

Targets (9):
- CDK1 (cyclin dependent kinase 1): DTC
- CFL1 (cofilin 1): DTC
- JUN (Jun proto-oncogene, AP-1 transcription factor subunit): DTC
- MAPK1 (mitogen-activated protein kinase 1): DTC
- MAPT (microtubule associated protein tau): DTC
- PPARG (peroxisome proliferator activated receptor gamma): DTC
- TP53 (tumor protein p53): DTC
- USP1 (ubiquitin specific peptidase 1): DTC
- VDR (vitamin D receptor): DTC

Compound: PATULIN
